# Micropyle

Organism: Homo sapiens
Source: Enrichr library Jensen COMPARTMENTS
Set type: proteins located in a subcellular compartment
Resource: http://compartments.jensenlab.org/

Genes (61):
MT-CO1, DBT, SPN, AXIN2, SUCO, MED28, SNRPA, RXRA, EFS, CALR, MANBA, SERPINA7, AKT3, SEC14L2, PARVA, HM13, 18S, GLMN, GSTO1, UBE2D3, ISG15, ABI3, POU1F1, UBD, GYPA,
FYN, PPIA, GH2, SPRTN, PNPO, TNFRSF10C, DPT, PFN1, ZFP36, KLK11, EGFLAM, HSPA4, RPTOR, PYURF, ACD, KANSL3, GSTO2, CD82, AGPS, STAB2, IPO13, CD55, TNNT1, DAZL, RBPMS2,
HBS1L, THRA, MAPK10, RIBC2, NT5M, B2M, HAPLN1, ASPG, HGS, ALPP, PGK1
